GO term: regulation of action potential firing pattern
Species: Mus musculus
Database: Gene Ontology annotations
Description: Any process that regulates the temporal pattern of a sequence of action potentials in a neuron.
Identifier: GO:0099608
Synonyms: spike train sculpting
Parent terms: is a regulation of action potential
Regulates: regulates spike train
Aspect: biological process
Evidence codes: IMP mutant phenotype

Genes annotated directly (1):
- Slc8a2 (solute carrier family 8 (sodium/calcium exchanger), member 2): acts upstream of or within, IMP (occurs in CA1 field of hippocampus; part of response to ischemia; occurs in hippocampal neuron) PMID:17884163
